DisGeNET
Organism: Homo sapiens
Source: Enrichr
Each entry lists genes associated with a disease.

Flavivirus Infections: DDX3X, IFNA2, SULT1E1, EIF2AK3, MALAT1, IFN1@, IFNB1, MAP3K8
Flexion contracture - wrist: ADAMTSL2, HSPG2, TBX15, ESCO2, MMP2, FLNA, PRG4
Flexion contracture of toe: ERCC1, PSMB8, HSPG2, MYH3, NOD2, LIFR, AMER1, NT5C2
Floppy Muscles: LETM1, MECP2, RRM2B, CHST14, KANSL1, ABAT
Focal Dermal Hypoplasia: PORCN, CYP26C1, WNT3A, ALB, TWIST2, GC, HCCS
Focal Neurologic Deficits: ALDH5A1, TP73, GDNF, PITX3, ATP7A, CNDP1
Focal absence of scalp tissue: LETM1, NELFA, NSD2, ALX4, MSX2, UBR1, DLL4
Focal white matter lesions: RNASET2, TREX1, TSC2, TSC1, MTOR
Follicular hyperplasia: NRAS, CASP10, FAS, FASLG, STING1
Food Allergy: IFNL3, AOC1, SLC11A1, NLRP3, MADCAM1, GCG, CD14, FCER2
Foot acroosteolysis: COL3A1, NOTCH2, KIF1A, SCN9A, WNK1, RETREG1
Foot oligodactyly: PORCN, WNT10B, SF3B4, SMOC1, WNT7A, DLL4
Fragile X chromosome: G6PD, ANCR, FMR1, TRPS1, MN1, EXT1
Frigidity: CYP17A1, GRIA3, GRIA1, CYP2D6, PRL, GRIK2
Frontometaphyseal dysplasia: FSHMD1A, SERPINA1, DCTN3, FLNA, PIM1, REN, MAP3K7
Frontonasal dysplasia: HSH2D, EFNB1, IRX5, ALX4, CHD7, SIX2, ALX3, ALX1
Functional intestinal obstruction: SMAD4, CDKN2A, PALLD, BRCA1, BRCA2, KRAS, PALB2, TP53
Fundic gland polyp: APC, NANOS1, CTNNB1, GNAS, NOS1, KRAS
Fungemia: SPESP1, IL10, PTPRVP, SERPINF2, ABCB6, IL12B
Fused cervical vertebrae: MEOX1, SALL4, CHRNG, FLNA, MYO18B, FLNB, MAP3K7
Fused labia minora: ATIC, POR, CYP11B1, ZFPM2, FGFR2
GIANT AXONAL NEUROPATHY 1: DES, GAN, MAP1S, VIM, GFAP, PRPH
GLIOMA SUSCEPTIBILITY 1: H3C1, ERBB2, H3-3A, IDH2, TP53
GLOMUVENOUS MALFORMATIONS: PRKN, FBXW7, GLMN, MUL1, CBLL2, RBX1
Gait, Scissors: TBL1XR1, KIF1A, ARL6IP1, AMPD2, FBXO7, TTC19, SOD1, L1CAM
Galactorrhea: PRLR, AIP, CDH23, MIR3646, PRL, GNAS, MIR4484, MEN1
Galloway Mowat syndrome: LAGE3, NUP107, ZNF592, TP53RK, TPRKB, WDR73, OSGEP
Gangliosidoses: PNP, GLB1, HEXA, OGA, NPC1
Gangliosidoses, GM2: SMUG1, GLB1, HHEX, HEXA, GM2A, HEXB, OGA, HEXD
Gasping for breath: POLD4, SNORD116@, FEV, POLE4, PTGES
Gastric Carcinoid Tumor: CHGA, CDKN1B, KCNQ1, HDC, BCL2, GAST, FGF2, MEN1
Gastric erosions: RELA, WNK1, SYT1, GORASP1, CASP3, NFKB1, PTGS2
Gastritis, Hypertrophic: SMAD4, HGF, PDX1, TGFA, RUNX3
Gastrointestinal dysmotility: TYMP, WFS1, B2M, DHCR7, POLG
Gastrointestinal infection: POLA1, AICDA, NFKBIA, TNFRSF13B, NBN, GNE
Gastrointestinal lymphoma: MYC, IGH, NBN, MAP3K20, NLRP2, BIRC3, MALT1
Gastrointestinal polyps: COMP, SEC23B, APC, CTNNB1, GNAS, PTEN
Gegenhalten: GCH1, CYP2D6, NPY, NTS, PDE8B
Geleophysic dysplasia: ADAMTS17, ADAMTSL2, TGFB1, SMAD2, ADAMTSL4, LTBP3, FBN1
Generalized Headache: CSF3, IL6, IFNA2, OXT, GNRH1
